Curated Gene Ontology annotations of one organism
Evidence codes: IC inferred by curator; IDA direct assay; IEP expression pattern; IGI genetic interaction; IMP mutant phenotype; ISA sequence alignment; ND no data; RCA reviewed computational analysis; TAS traceable author statement

actin cytoskeleton organization (biological process, GO:0030036)
- PRF1 (Profilin): involved in, TAS PMID:21725637

anther development (biological process, GO:0048653)
- Q6R8H1 (WRKY domain-containing protein): involved in, IEP PMID:15133151
- CAD1-A ((+)-delta-cadinene synthase isozyme A): involved in, IEP PMID:15133151

biological_process (biological process, GO:0008150)
- A1ED47 (Superoxide dismutase [Cu-Zn]): involved in, ND

cell fate commitment (biological process, GO:0045165)
- MYB109 (Myb family transcription factor 109): involved in, ISA PMID:14580676

cotyledon development (biological process, GO:0048825)
- Q6R8H1: involved in, IEP PMID:15133151
- CAD1-A: involved in, IEP PMID:15133151

meristem determinacy (biological process, GO:0010022)
- TFL1b (Terminal flower 1b): involved in, TAS PMID:18171595
- TFL1a (Terminal flower 1a): involved in, TAS PMID:18171595

meristem maintenance (biological process, GO:0010073)
- TFL1b: involved in, TAS PMID:18171595
- TFL1a: involved in, TAS PMID:18171595

negative regulation of DNA-templated transcription (biological process, GO:0045892)
- Q66Q66 (Myb family transcription factor 2/fiber factor 1): involved in, IMP PMID:15316114

plant ovule development (biological process, GO:0048481)
- Q66Q66: involved in, IEP PMID:15316114

positive regulation of DNA-templated transcription (biological process, GO:0045893)
- Q66Q66: involved in, IMP PMID:15316114
- MYB109: involved in, ISA PMID:14580676

response to abscisic acid (biological process, GO:0009737)
- PRF1: involved in, RCA PMID:21725637

response to auxin (biological process, GO:0009733)
- TFL1a: involved in, RCA PMID:18171595
- PRF1: involved in, RCA PMID:21725637

response to fungus (biological process, GO:0009620)
- Q39760 ((+)-delta-cadinene synthase isozyme XC14): involved in, IDA PMID:8554317

response to gibberellin (biological process, GO:0009739)
- PRF1: involved in, RCA PMID:21725637

response to heat (biological process, GO:0009408)
- PRF1: involved in, RCA PMID:21725637

response to light stimulus (biological process, GO:0009416)
- TFL1a: involved in, RCA PMID:18171595
- PRF1: involved in, RCA PMID:21725637

response to salicylic acid (biological process, GO:0009751)
- PRF1: involved in, RCA PMID:21725637

response to wounding (biological process, GO:0009611)
- PRF1: involved in, RCA PMID:21725637

root hair cell differentiation (biological process, GO:0048765)
- MYB109: involved in, ISA PMID:14580676

seed development (biological process, GO:0048316)
- TFL1b: involved in, TAS PMID:18171595
- TFL1a: involved in, TAS PMID:18171595

seed trichome elongation (biological process, GO:0090378)
- PRF1: involved in, IEP PMID:21725637
- MYB109: involved in, IEP PMID:17506877

seed trichome initiation (biological process, GO:0090377)
- Q6R8H1: involved in, TAS PMID:15133151
- CAD1-A: involved in, TAS PMID:15133151
- HOX1 (Homeodomain protein HOX1): involved in, IEP PMID:18507789
- MYB109: involved in, IEP PMID:17506877

sepal development (biological process, GO:0048442)
- Q6R8H1: involved in, IEP PMID:15133151
- CAD1-A: involved in, IEP PMID:15133151

stigma development (biological process, GO:0048480)
- Q6R8H1: involved in, IEP PMID:15133151
- CAD1-A: involved in, IEP PMID:15133151

trichome morphogenesis (biological process, GO:0010090)
- Q66Q66: involved in, IGI with UniProtKB:P27900 PMID:15316114

trichome patterning (biological process, GO:0048629)
- Q66Q66: involved in, IEP PMID:15316114

unidimensional cell growth (biological process, GO:0009826)
- MYB109: involved in, TAS PMID:16278222

cellular_component (cellular component, GO:0005575)
- A1ED47: is active in, ND
- Q39760: is active in, ND

nucleus (cellular component, GO:0005634)
- HOX1: located in, RCA PMID:18507789
- Q66Q66: located in, IC PMID:15316114
- MYB109: located in, IC PMID:15316114; located in, ISA PMID:14580676

(+)-delta-cadinene synthase activity (molecular function, GO:0047461)
- Q39760: enables, IDA PMID:8554317

DNA binding (molecular function, GO:0003677)
- MYB109: enables, ISA PMID:14580676

DNA-binding transcription factor activity (molecular function, GO:0003700)
- Q6R8H1: enables, IDA PMID:15133151
- HOX1: enables, RCA PMID:18507789
- Q66Q66: enables, IDA PMID:15316114
- MYB109: enables, IDA PMID:15316114

actin binding (molecular function, GO:0003779)
- PRF1: enables, RCA PMID:21725637

molecular_function (molecular function, GO:0003674)
- A1ED47: enables, ND

phospholipid binding (molecular function, GO:0005543)
- PRF1: enables, RCA PMID:21725637

sequence-specific DNA binding (molecular function, GO:0043565)
- Q66Q66: enables, IDA PMID:15316114
- MYB109: enables, IDA PMID:15316114

transcription factor binding (molecular function, GO:0008134)
- TFL1a: enables, RCA PMID:18171595

Organism: Gossypium arboreum
